Organism: Nakaseomyces glabratus CBS 138
Source: Gene Ontology annotations
Aspect: biological process
Evidence codes: IEA electronic annotation

Genes annotated directly (3):
- HOM2 (aspartate-semialdehyde dehydrogenase): acts upstream of or within, IEA
- MET6 (5-methyltetrahydropteroyltriglutamate-homocysteine S-methyltransferase): acts upstream of or within, IEA
- HOM3 (aspartate kinase): acts upstream of or within, IEA

Further genes annotated to more specific terms (32):
- ARG8 (acetylornithine transaminase)
- BAT2 (branched-chain-amino-acid transaminase BAT2)
- CAGL0B03993g
- CAGL0F00253g
- CAGL0F06501g
- CAGL0F06875g
- CAGL0F08789g
- CAGL0I08987g
- CAGL0I10791g
- CAGL0J03124g
- CAGL0J03894g
- CAGL0J08316g
- CAGL0K03465g
- CAGL0K07788g
- CAGL0K10978g
- CBF1 (Cbf1p)
- GLT1 (glutamate synthase (NADH))
- HIS1 (ATP phosphoribosyltransferase)
- HIS3 (imidazoleglycerol-phosphate dehydratase HIS3)
- HOM6 (homoserine dehydrogenase)
- LEU2 (3-isopropylmalate dehydrogenase)
- LYS12 (homoisocitrate dehydrogenase)
- LYS21 (homocitrate synthase LYS21)
- LYS9 (saccharopine dehydrogenase (NADP+, L-glutamate-forming))
- MET12 (methylenetetrahydrofolate reductase (NAD(P)H) MET12)
- MET15
- SER2 (phosphoserine phosphatase)
- SHM1 (glycine hydroxymethyltransferase SHM1)
- SHM2 (glycine hydroxymethyltransferase SHM2)
- STR3 (cystathionine beta-lyase STR3)
- TRP1 (phosphoribosylanthranilate isomerase TRP1)
- TRX2 (thioredoxin TRX2)

GO term: amino acid biosynthetic process
The chemical reactions and pathways resulting in the formation of amino acids, organic acids containing one or more amino substituents.
Identifier: GO:0008652
Synonyms: amino acid anabolism; amino acid biosynthesis; amino acid formation; amino acid synthesis; cellular amino acid biosynthetic process
Parent terms: is a amino acid metabolic process; is a biosynthetic process
Child terms with annotated genes: L-histidine biosynthetic process (2); L-ornithine biosynthetic process (1); aspartate family amino acid biosynthetic process (16); serine family amino acid biosynthetic process (6); pyruvate family amino acid biosynthetic process (4); glutamate family amino acid biosynthetic process (6); erythrose 4-phosphate/phosphoenolpyruvate family amino acid biosynthetic process (2)
